negative regulation of sodium-dependent phosphate transport
Macaca mulatta, Gene Ontology annotations

Any process that stops, prevents, or reduces the frequency, rate or extent of sodium-dependent phosphate transport.

Identifier: GO:2000119
Parent terms: is a negative regulation of transport; is a regulation of sodium-dependent phosphate transport
Regulates: negatively regulates sodium-dependent phosphate transport
Aspect: biological process
Evidence codes: IEA electronic annotation

Genes annotated directly (1):
- SFRP4 (secreted frizzled related protein 4): involved in, IEA
